regulation of inclusion body assembly
Macaca mulatta, Gene Ontology annotations

Any process that modulates the rate, frequency, or extent of inclusion body assembly. Inclusion body assembly is the aggregation, arrangement and bonding together of a set of components to form an inclusion body.

Identifier: GO:0090083
Parent terms: is a regulation of cellular component biogenesis; is a regulation of cellular component organization
Regulates: regulates inclusion body assembly
Child terms with annotated genes: negative regulation of inclusion body assembly (7); positive regulation of inclusion body assembly (1); regulation of neurofibrillary tangle assembly (3)
Aspect: biological process
Evidence codes: IBA biological aspect of ancestor; IEA electronic annotation

Genes annotated directly (2):
- BAG5 (BAG cochaperone 5): involved in, IBA; IEA
- SNCAIP (synuclein alpha interacting protein): involved in, IEA

Further genes annotated to more specific terms (9):
CLU DNAJA4 DNAJB1 DNAJB2 DNAJB6 DYRK1A LOC720054 SACS SORL1
